tRNA (cytidine(4)/adenine(4)-2'-O-ribose)-methyltransferase activity
Drosophila melanogaster, Gene Ontology annotations

Catalysis of the reaction: cytidine(4) in tRNA + S-adenosyl-L-methionine = 2'-O-methylcytidine(4) in tRNA + S-adenosyl-L-homocysteine + H+. Acts on  cytidine(4) on tRNAPro and tRNAGly(GCC), and on adenosine(4) in tRNAHis.

Identifier: GO:0140386
Parent terms: is a tRNA (adenine) methyltransferase activity; is a tRNA (cytidine) methyltransferase activity
Aspect: molecular function
Evidence codes: IEA electronic annotation

Genes annotated directly (1):
- CG18048 (uncharacterized protein): enables, IEA
